GO term: positive regulation of centriole replication
Species: Danio rerio
Database: Gene Ontology annotations
Description: Any process that activates or increases the frequency, rate or extent of centriole replication.
Identifier: GO:0046601
Synonyms: up regulation of centriole replication; up-regulation of centriole replication; upregulation of centriole replication
Parent terms: is a regulation of centriole replication; is a positive regulation of cytoskeleton organization; is a positive regulation of cell cycle process; is a positive regulation of organelle assembly
Regulates: positively regulates centriole replication
Child terms with annotated genes: positive regulation of centriole elongation (1)
Aspect: biological process
Evidence codes: ISS sequence or structural similarity; NAS non-traceable author statement

Genes annotated directly (3):
- stil (STIL centriolar assembly protein): involved in, NAS PMID:22020124
- plk4 (polo-like kinase 4 (Drosophila)): involved in, ISS
- sass6 (SAS-6 centriolar assembly protein): involved in, NAS PMID:22020124

Complexes and other annotated entities (1):
- CPAP-STIL complex: involved in, NAS PMID:22020124

Further genes annotated to more specific terms (1):
ppp1r35
